Transcription factor: MSX2 (msh homeobox 2)
Species: Homo sapiens
Database: ChEA3 tissue library, heart
Content: genes co-expressed with the factor in samples of this tissue

Co-expressed genes (300):
BAMBI, BMP2, FGFBP3, SAMD11, TMEM97, ZNF503, LEF1, HS3ST5, SHROOM2, WDR86, GPR37, WNT2, WFIKKN1, SMAD6, CDH3, PBX4, ACP3, IGDCC3, ID4, HS3ST3A1, PKIB, RPS27P25, LRRN4, CPS1, HIC2,
TSPAN6, MSI1, SMARCA4, FDFT1, ZNRF3, ZSCAN1, NOG, HUNK, BLOC1S4, PSAPL1, CDCA4, CBARP, ZNF689, NICOL1, CRABP2, TMEM51, SDK2, GATA5, TBX3, ELOVL6, AMH, EPHB3, FADS1, RIMS3, MAGEL2,
C1QTNF4, DMRTA1, TMEM92, AGBL5, DACT1, ADGRG7, CDYL, EPPK1, KCNG1, PCDHA11, ARID3A, BEX2, SC5D, SLC6A2, MAGEF1, TMEM221, SPINT2, QPRT, ZC4H2, MCRIP2P1, SKP2, JAKMIP2, IRX1, HDAC2, MDK,
PCDHB2, JPH3, TSTD1, TBX2, TBX4, MACROH2A2, DUSP6, TOMM34, NT5C3B, DOK4, LSM4, KCNMB4, TMEM183A, SIAH3, IL17D, KIAA0319, SOX11, GINS2, DRC12, PLPPR3, SRSF12, XKR6, PARD6B, IGF2BP2, TMEM200B,
LIX1, TLE6, RAE1, FERMT1, SPMIP8, TMEM161A, NKX2-6, RAN, RTN4RL1, B3GALT6, IRX2, REM2, RBM15B, CLDN19, GRIA4, DUSP12, PGAM1, RND2, MIS18A, KCNH5, PAQR8, KLHL14, ORAI1, NTF4, CENPVL3,
RP11-629F19.1, HAPLN4, GID8, AMHR2, ELAVL2, GGT3P, PCDHAC1, ELOVL4, CFAP90, ADCY10, RAB8A, FOXF1, CASKIN1, CACNA1D, ENY2, HJURP, SPSB4, TAC3, TMEM98, TRPC3, LRFN1, ABT1, USH1G, ALX1, ERG28,
DHRS13, RAD51, FAM222B, PTPMT1, NUDT5, EFNA4, TTLL4, FGFR3, PAQR6, TDRP, CERS1, MARVELD2, FBN2, NOS1AP, CDCA7, EXOSC8, SELENOH, NETO2, SH3GL3, DALRD3, PCDHA10, DLX4, UBE2R2, VWA5A, RP11-544M22.13,
STK24, RFC5, NUDCD2, CCDC60, CISD2, IRX2-DT, NUDT11, ZBBX, PCDHA5, SRI, CTTNBP2, CTC-359D24.3, NSUN5, RP1-161N10.1, SUMO2, C1orf52, BTF3L4, RIMS2, PRRT4, EID2, COX6A1, PLPPR5, USP42, MEX3A, MVK,
AFF2, MAGEH1, ANKRD16, PIERCE1, CALY, SV2A, DKKL1, RHNO1, ERC2, SLC29A4, LHFPL1, ARTN, GYG2, POLR2E, NSUN5P2, GLI3, NOL7, BCL11B, STOX1, FAM89A, TIPIN, CYTH2, CCNA2, MAGED2, LSM8,
RPL15, OTX2, MIR1915HG, ZNF48, SEPTIN12, CREM, HCN1, SLC19A1, LIMD2, MNX1, SLC25A13, PCDHA12, EME1, GEMIN7, PANX2, NSMCE3, TSPYL3, PCDHA2, LHX8, DYNLT2B, ACP4, BNIP3, RSPH14, ZNF516, TCERG1,
TAFA4, CELF1, PDK3, TM6SF2, FAM241B, SET, NRXN1, TSPAN15, SNRPD1, NCCRP1, FBXO17, KHSRP, RXRG, GATA3, VCAM1, ARHGAP42, DLX3, ENO1, SPMIP5, JPT1, NKX2-5, PTH2, RCN2, LYPD6, KIF24,
RNF8, TMEM9, CRLS1, KCNN1, MED15P9, TXNDC17, ZNF74, HMGA2, LCMT2, HDIP1, SF3B2, BCAS4, FGF16, TYMS, H3-3A, PCDHA3, EPHB2, KIF26B, GREM2, FANCF, NINL, EMC8, F11R, SMTNL2, CTSV
